Organism: Homo sapiens
Source: Enrichr library Jensen COMPARTMENTS
Set type: proteins located in a subcellular compartment
Resource: http://compartments.jensenlab.org/

Genes (18):
POLD1, POLE, RPA4, POLD3, RPA1, CHRAC1, PRIM1, POLD4, POLA2, RPA3, POLE3, POLE2, PURB, POLE4, POLA1, PURA, PCNA, MCM3

Gene set: Replisome
